# dicloxacillin

Organism: Homo sapiens
Source: DrugCentral

Targets (7):
- ABCB11 (ATP binding cassette subfamily B member 11): pIC50 4.16; transporter
- CHRM1 (cholinergic receptor muscarinic 1): pIC50 5.96; gpcr
- CHRM2 (cholinergic receptor muscarinic 2): pIC50 5.66; gpcr
- CHRM3 (cholinergic receptor muscarinic 3): pIC50 5.6; gpcr
- HRH2 (histamine receptor H2): pIC50 4.8; gpcr
- PDE2A (phosphodiesterase 2A): pIC50 4.42; enzyme
- SLC6A3 (solute carrier family 6 member 3): pIC50 4.11; transporter
